Organism: Drosophila melanogaster
Source: FlyBase phenotype annotations (phenotypic class, or the anatomical structure affected)

Genes whose perturbation gives this phenotype (8):
- Rga (Regena): Rga<03834>
- Sxl (Sex lethal): Sxl<Mf1> PMID:10588726
- tsl (torso-like): tsl<PZRev32> (maternal effect) PMID:12814553
- ksr (kinase suppressor of ras): ksr<S-638> (germline clone) PMID:8521512
- ix (intersex): ix<2> PMID:26174668; ix<5> PMID:26174668; ix<1> PMID:26174668
- bcd (bicoid): bcd<6> (ectopic) PMID:10741965
- Abd-B (Abdominal B): Abd-B<iab9-tuh-3> (adult stage) PMID:8095914
- fs(1)M3 (female sterile (1) M3): fs(1)M3<1901> (maternal effect) PMID:12814553

Further genes annotated to more specific terms (87):
- l(4)102CDj (lethal (4) 102CDj)
- twg (twisted genitals)
- rtg (rotated genitalia)
- ash2 (absent, small, or homeotic discs 2)
- mys (myospheroid)
- Poxn (Pox neuro)
- dac (dachshund)
- sha (shavenoid)
- l(2)37Da (lethal (2) 37Da)
- Uvrag (UV-resistance associated gene)
- M(3)80 (Minute (3) 80)
- en (engrailed)
- her (hermaphrodite)
- Drice (Death related ICE-like caspase)
- rn (rotund)
- hid (head involution defective)
- Met (Methoprene-tolerant)
- RpS3 (Ribosomal protein S3)
- Doa (Darkener of apricot)
- Ras85D (Ras oncogene at 85D)
- ab (abrupt)
- pfy (puffy)
- opb (opaque broad)
- bi (bifid)
- dpp (decapentaplegic)
- Myo31DF (Myosin 31DF)
- Pvf1 (PDGF- and VEGF-related factor 1)
- defl (deflated)
- wg (wingless)
- Fas2 (Fasciclin 2)
- ano (anomogenitals)
- br (broad)
- l(3)84Db (lethal (3) 84Db)
- Taf1 (TBP-associated factor 1)
- slpr (slipper)
- oc (ocelliless)
- ph-d (polyhomeotic distal)
- CTCF (CTCF)
- vir (virilizer)
- sge (shifted genitals)
- lin (lines)
- PDZ-GEF (PDZ domain-containing guanine nucleotide exchange factor)
- Moe (Moesin)
- tyn (trynity)
- ken (ken and barbie)
- ptc (patched)
- Iswi (Imitation SWI)
- fkh (fork head)
- ctt (contorted)
- sdk (sidekick)
- sim (single-minded)
- hh (hedgehog)
- tw (twisted)
- hth (homothorax)
- Dll (Distal-less)
- tkd (thickoid)
- ca (claret)
- l(1)7Ad (lethal (1) 7Ad)
- exd (extradenticle)
- RpL15 (Ribosomal protein L15)
- rp (rotated penis)
- smo (smoothened)
- tra2 (transformer 2)
- Btk (Bruton tyrosine kinase)
- dally (division abnormally delayed)
- sx (sexcombless)
- ge (genitalless)
- mor (moira)
- pi (pied)
- Debcl (Death executioner Bcl-2)
- dsx (doublesex)
- wtw (water wings)
- thvd (thick vein delta)
- E(z) (Enhancer of zeste)
- cic (capicua)
- Pka-C1 (Protein kinase, cAMP-dependent, catalytic subunit 1)
- trx (trithorax)
- cad (caudal)
- ph-p (polyhomeotic proximal)
- tra (transformer)
- cos (costa)
- chico (chico)
- DENR (Density regulated protein)
- Sam-S (S-adenosylmethionine Synthetase)
- m (miniature)
- ber (berrytail)
- rub (rubroad)

Phenotype: terminalia
The entire set of internal and external structures of the genitalia and analia in the distal half of the abdomen, i.e. segments 8-10 (Rice et al., 2019; McQueen et al., 2022). It develops from the genital disc (Rice et al., 2019; McQueen et al., 2022).
Identifier: FBbt:00004829
Parent terms: is a anatomical structure; is a ventral ectoderm derivative; part of adult abdomen
Child terms with annotated genes: abdominal tergite 8 (2); analia (25); genitalia (77); female terminalia (35); male terminalia (69)
